Organism: Homo sapiens
Source: miEAA, GO Annotations indirect mature

microRNAs (47):
hsa-miR-106a-5p, hsa-miR-10a-5p, hsa-miR-10b-5p, hsa-miR-124-3p, hsa-miR-204-5p, hsa-miR-21-5p, hsa-miR-24-3p, hsa-miR-3190-5p, hsa-miR-335-5p, hsa-miR-339-5p, hsa-miR-34a-3p, hsa-miR-3613-3p, hsa-miR-3672, hsa-miR-3926, hsa-miR-4252, hsa-miR-4267, hsa-miR-4271, hsa-miR-4421, hsa-miR-4432, hsa-miR-4486, hsa-miR-451b, hsa-miR-4649-5p, hsa-miR-4684-5p, hsa-miR-4696, hsa-miR-4786-5p,
hsa-miR-4793-3p, hsa-miR-508-5p, hsa-miR-548c-3p, hsa-miR-548s, hsa-miR-5583-3p, hsa-miR-5699-3p, hsa-miR-593-3p, hsa-miR-6512-3p, hsa-miR-661, hsa-miR-6720-5p, hsa-miR-6729-5p, hsa-miR-6732-3p, hsa-miR-6818-3p, hsa-miR-6849-3p, hsa-miR-6864-3p, hsa-miR-6895-3p, hsa-miR-766-3p, hsa-miR-769-5p, hsa-miR-7703, hsa-miR-877-3p, hsa-miR-887-3p, hsa-miR-939-3p

microRNA set: negative regulation of lipid metabolic process (GO:0045833)
